Organism: Homo sapiens
Source: Gene Ontology annotations
Aspect: molecular function
Evidence codes: IDA direct assay

Genes annotated directly (4):
- SLC29A3 (solute carrier family 29 member 3): enables, IDA PMID:19164483
- SLC29A1 (solute carrier family 29 member 1 (Augustine blood group)): enables, IDA PMID:21795683
- SLC29A2 (solute carrier family 29 member 2): enables, IDA PMID:21795683
- SLC43A3 (solute carrier family 43 member 3): enables, IDA PMID:26455426

GO term: guanine transmembrane transporter activity
Enables the transfer of guanine, 2-amino-6-hydroxypurine, from one side of a membrane to the other.
Identifier: GO:0015208
Parent terms: is a purine nucleobase transmembrane transporter activity
